Relations of Homo sapiens CUTA in MSigDB transcription factor motif sets, through Pathway Commons

CUTA has its expression controlled by AR; ARNT; ATF1; CDC5L; ESR1; ESRRA; FOXJ1; HNF1A; HNF4A; LEF1; MAX; MYC; NFE2L1; NR2F2; PITX2; PPARA; PPARG; REPIN1; RORA; SP1; SREBF1; SRF; TCF4; TFCP2; YY1.
CUTA has its expression controlled by ZEB1.